nucleoside diphosphate metabolic process
Nakaseomyces glabratus CBS 138, Gene Ontology annotations

The chemical reactions and pathways involving a nucleoside diphosphate, a compound consisting of a nucleobase linked to a deoxyribose or ribose sugar esterified with diphosphate on the sugar.

Identifier: GO:0009132
Synonyms: nucleoside diphosphate metabolism
Parent terms: is a nucleoside phosphate metabolic process
Child terms with annotated genes: nucleoside diphosphate biosynthetic process (2); nucleoside diphosphate catabolic process (9); purine nucleoside diphosphate metabolic process (9); pyrimidine nucleoside diphosphate metabolic process (2); ribonucleoside diphosphate metabolic process (11)
Aspect: biological process
Evidence codes: IEA electronic annotation

Genes annotated directly (1):
- CAGL0K10846g: acts upstream of or within, IEA

Further genes annotated to more specific terms (11):
CAGL0K11297g, TPI1, GLK1, CAGL0J03146g, GND1, FBA1, PGI1, CAGL0E05610g, CAGL0D03432g, CAGL0K01705g, CAGL0I05698g
